Organism: Mus musculus
Source: Alliance of Genome Resources disease annotations
Evidence codes: IEA electronic annotation; TAS traceable author statement

Associated genes (97):
- Abca1 (ATP-binding cassette, sub-family A member 1): marker via orthology, IEA based on Abca1 (Rno)
- Abcc2 (ATP-binding cassette, sub-family C member 2): marker via orthology, IEA based on Abcc2 (Rno)
- Abcc3 (ATP-binding cassette, sub-family C member 3): marker via orthology, IEA based on Abcc3 (Rno)
- Acaca (acetyl-Coenzyme A carboxylase alpha): implicated via orthology, IEA based on Acaca (Rno)
- Acacb (acetyl-Coenzyme A carboxylase beta): implicated via orthology, IEA based on Acacb (Rno)
- Acox1 (acyl-Coenzyme A oxidase 1, palmitoyl): marker via orthology, IEA based on Acox1 (Rno)
- Adipoq (adiponectin, C1Q and collagen domain containing): marker via orthology, IEA based on ADIPOQ (Hsa), Adipoq (Rno)
- Adipor2 (adiponectin receptor 2): marker via orthology, IEA based on Adipor2 (Rno)
- Adk (adenosine kinase): implicated, TAS (Adk<tm1Bois>) PMID:11997462
- Adrb2 (adrenergic receptor, beta 2): implicated via orthology, IEA based on ADRB2 (Hsa)
- Ahcy (S-adenosylhomocysteine hydrolase): implicated via orthology, IEA based on ahcy (Dre)
- Ahcyl (adenosylhomocysteinase like): implicated via orthology, IEA based on ahcy (Dre)
- Akt1 (Akt serine/threonine kinase 1): marker via orthology, IEA based on Akt1 (Rno)
- Alpl (alkaline phosphatase, liver/bone/kidney): marker via orthology, IEA based on ALPL (Hsa)
- Apoa1 (apolipoprotein A-I): marker via orthology, IEA based on Apoa1 (Rno)
- Apob (apolipoprotein B): marker via orthology, IEA based on Apob (Rno)
- Apoe (apolipoprotein E): implicated via orthology, IEA based on Apoe (Rno)
- Cat (catalase): marker via orthology, IEA based on Cat (Rno)
- Ccl5 (C-C motif chemokine ligand 5): marker via orthology, IEA based on CCL5 (Hsa)
- Cd163 (CD163 antigen): marker via orthology, IEA based on CD163 (Hsa)
- Cdipt (CDP-diacylglycerol--inositol 3-phosphatidyltransferase): implicated via orthology, IEA based on cdipt (Dre)
- Cers2 (ceramide synthase 2): implicated via orthology, IEA based on LAG1 (Sce)
- Cers3 (ceramide synthase 3): implicated via orthology, IEA based on LAG1 (Sce)
- Cers4 (ceramide synthase 4): implicated via orthology, IEA based on LAG1 (Sce)
- Cers6 (ceramide synthase 6): implicated via orthology, IEA based on LAG1 (Sce)
- Cpe (carboxypeptidase E): marker via orthology, IEA based on CPE (Hsa)
- Cps1 (carbamoyl-phosphate synthetase 1): marker via orthology, IEA based on Cps1 (Rno)
- Ctsb (cathepsin B): marker via orthology, IEA based on Ctsb (Rno)
- Cxcl10 (C-X-C motif chemokine ligand 10): marker via orthology, IEA based on CXCL10 (Hsa)
- Cyp2e1 (cytochrome P450, family 2, subfamily e, polypeptide 1): marker via orthology, IEA based on Cyp2e1 (Rno) | implicated via orthology, IEA based on CYP2E1 (Hsa)
- Dgat2 (diacylglycerol O-acyltransferase 2): implicated via orthology, IEA based on Dgat2 (Rno)
- Fgf21 (fibroblast growth factor 21): marker via orthology, IEA based on FGF21 (Hsa)
- Fgfr1 (fibroblast growth factor receptor 1): marker via orthology, IEA based on FGFR1 (Hsa)
- Fis1 (fission, mitochondrial 1): marker via orthology, IEA based on Fis1 (Rno)
- G6pc1 (glucose-6-phosphatase catalytic subunit 1): marker via orthology, IEA based on G6pc1 (Rno)
- Gck (glucokinase): implicated via orthology, IEA based on Gck (Rno)
- Ggt1 (gamma-glutamyltransferase 1): marker via orthology, IEA based on GGT1 (Hsa)
- Glp1r (glucagon-like peptide 1 receptor): implicated via orthology, IEA based on Glp1r (Rno)
- Gpt (glutamic pyruvic transaminase, soluble): marker via orthology, IEA based on GPT (Hsa)
- Gpx1 (glutathione peroxidase 1): marker via orthology, IEA based on Gpx1 (Rno)
- Hadha (hydroxyacyl-CoA dehydrogenase trifunctional multienzyme complex subunit alpha): implicated via orthology, IEA based on HADHA (Hsa), Mtpα (Dme)
- Hadhb (hydroxyacyl-CoA dehydrogenase trifunctional multienzyme complex subunit beta): implicated via orthology, IEA based on Mtpβ (Dme)
- Hfe (homeostatic iron regulator): implicated via orthology, IEA based on HFE (Hsa)
- Hspa5 (heat shock protein family A (Hsp70) member 5): marker via orthology, IEA based on Hspa5 (Rno)
- Htr2a (5-hydroxytryptamine (serotonin) receptor 2A): implicated via orthology, IEA based on HTR2A (Hsa)
- Htr2b (5-hydroxytryptamine (serotonin) receptor 2B): implicated via orthology, IEA based on HTR2B (Hsa)
- Ikbkg (inhibitor of kappaB kinase gamma): implicated, TAS (Ikbkg<tm1.1Mpa>) PMID:17292824
- Il10 (interleukin 10): marker via orthology, IEA based on Il10 (Rno)
- Il13ra2 (interleukin 13 receptor, alpha 2): implicated via orthology, IEA based on Il13ra2 (Rno)
- Il18 (interleukin 18): implicated via orthology, IEA based on Il18 (Rno)
- Il1b (interleukin 1 beta): marker via orthology, IEA based on IL1B (Hsa), Il1b (Rno)
- Il6 (interleukin 6): implicated via orthology, IEA based on Il6 (Rno)
- Ins1 (insulin I): marker via orthology, IEA based on INS (Hsa)
- Ins2 (insulin II): marker via orthology, IEA based on INS (Hsa)
- Insig1 (insulin induced gene 1): marker via orthology, IEA based on Insig1 (Rno)
- Insr (insulin receptor): implicated via orthology, IEA based on Insr (Rno)
- Ldlr (low density lipoprotein receptor): implicated, TAS (Ldlr<tm1Her>) PMID:21690266 | implicated via orthology, IEA based on Ldlr (Rno)
- Lep (leptin): implicated, TAS (Lep<ob>) PMID:25621497 | marker via orthology, IEA based on LEP (Hsa), Lep (Rno)
- Lgals3 (lectin, galactose binding, soluble 3): implicated, TAS (Lgals3<tm1Ftl>) PMID:17029217; TAS (Lgals3<tm1Ftl>) PMID:18637146
- Lrp6 (low density lipoprotein receptor-related protein 6): implicated, TAS (Lrp6<tm1Arma>) PMID:25917329
- Mc4r (melanocortin 4 receptor): implicated, TAS (Mc4r<tm1Lowl>) PMID:21906580
- Mfn2 (mitofusin 2): marker via orthology, IEA based on Mfn2 (Rno)
- Mir22 (microRNA 22): marker via orthology, IEA based on MIR22 (Hsa)
- Mir224 (microRNA 224): marker via orthology, IEA based on MIR224 (Hsa)
- Mthfr (methylenetetrahydrofolate reductase): implicated via orthology, IEA based on MTHFR (Hsa)
- Mttp (microsomal triglyceride transfer protein): marker via orthology, IEA based on MTTP (Hsa)
- Nfkb1 (nuclear factor of kappa light polypeptide gene enhancer in B cells 1, p105): implicated via orthology, IEA based on Nfkb1 (Rno)
- Nlrp3 (NLR family, pyrin domain containing 3): marker via orthology, IEA based on NLRP3 (Hsa)
- Nox4 (NADPH oxidase 4): marker via orthology, IEA based on Nox4 (Rno)
- Nqo1 (NAD(P)H dehydrogenase, quinone 1): marker via orthology, IEA based on Nqo1 (Rno)
- Nr3c2 (nuclear receptor subfamily 3, group C, member 2): marker via orthology, IEA based on Nr3c2 (Rno)
- Opa1 (OPA1, mitochondrial dynamin like GTPase): marker via orthology, IEA based on Opa1 (Rno)
- Otc (ornithine transcarbamylase): marker via orthology, IEA based on Otc (Rno)
- Pdgfc (platelet-derived growth factor, C polypeptide): implicated via orthology, IEA based on PDGFC (Hsa)
- Plau (plasminogen activator, urokinase): implicated, TAS (Tg(Mup3-Plau)350-2Eps) PMID:25132496
- Pnpla3 (patatin-like phospholipase domain containing 3): implicated via orthology, IEA based on PNPLA3 (Hsa)
- Ppara (peroxisome proliferator activated receptor alpha): marker via orthology, IEA based on PPARA (Hsa), Ppara (Rno)
- Pparg (peroxisome proliferator activated receptor gamma): marker via orthology, IEA based on Pparg (Rno)
- Ppargc1a (peroxisome proliferative activated receptor, gamma, coactivator 1 alpha): marker via orthology, IEA based on Ppargc1a (Rno)
- Prkcd (protein kinase C, delta): implicated via orthology, IEA based on PRKCD (Hsa)
- Pten (phosphatase and tensin homolog): implicated, TAS (Pten<tm2Mak>) PMID:15199412; TAS (Pten<tm1Hwu>) PMID:24802098 | marker via orthology, IEA based on PTEN (Hsa), Pten (Rno)
- Ptgs2 (prostaglandin-endoperoxide synthase 2): implicated via orthology, IEA based on Ptgs2 (Rno)
- Pycard (PYD and CARD domain containing): marker via orthology, IEA based on PYCARD (Hsa)
- Rela (Rela proto-oncogene, NFKB subunit): implicated via orthology, IEA based on Rela (Rno)
- Sec63 (SEC63 homolog, protein translocation regulator): implicated via orthology, IEA based on sec63 (Dre)
- Shc1 (src homology 2 domain-containing transforming protein C1): marker via orthology, IEA based on SHC1 (Hsa)
- Sirt1 (sirtuin 1): implicated, TAS (Sirt1<tm1.2Cxd>) PMID:21103071
- Slc27a4 (solute carrier family 27 (fatty acid transporter), member 4): marker via orthology, IEA based on Slc27a4 (Rno)
- Slco1a4 (solute carrier organic anion transporter family, member 1a4): marker via orthology, IEA based on Slco1a4 (Rno)
- Socs1 (suppressor of cytokine signaling 1): implicated via orthology, IEA based on socs1a (Dre)
- Suox (sulfite oxidase): marker via orthology, IEA based on Suox (Rno)
- Tm6sf1 (transmembrane 6 superfamily member 1): implicated via orthology, IEA based on tm6sf2b (Dre)
- Tm6sf2 (transmembrane 6 superfamily member 2): implicated via orthology, IEA based on tm6sf2b (Dre)
- Trappc11 (trafficking protein particle complex 11): implicated via orthology, IEA based on trappc11 (Dre)
- Txn1 (thioredoxin 1): marker via orthology, IEA based on Txn1 (Rno)
- Ucp2 (uncoupling protein 2 (mitochondrial, proton carrier)): marker via orthology, IEA based on Ucp2 (Rno)
- Vdr (vitamin D (1,25-dihydroxyvitamin D3) receptor): implicated via orthology, IEA based on VDR (Hsa)

Further genes annotated to more specific terms (171):
Abcb1b, Abcg5, Abcg8, Acadm, Acadvl, Acer3, Aco1, Actb, Adamts13, Adra2a, Adrb3, Alb, Aldh1l2, Aldh2, Amfr, Ar, Arrb2, Atg12, Atg5, Atg7, Atp5f1a, Azgp1, Becn1, Bhmt, Birc3,
Bnip3l, C3, Ca3, Ccl12, Ccl2, Ccr2, Cd14, Cd68, Chit1, Cldn1, Col1a1, Cpt1a, Crp, Cyp27a1, Cyp7a1, Ezh2, Fasn, Fkbp5, Foxo1, Fto, G6pd2, G6pdx, Gpam, Gpbar1, Gpt2,
Gsr, Gstk1, Hamp, Hamp2, Hmgcr, Hp, Icam1, Ide, Ifna1, Ifna11, Ifna12, Ifna13, Ifna14, Ifna15, Ifna16, Ifna2, Ifna4, Ifna5, Ifna6, Ifna7, Ifna9, Ifnab, Igf1, Igf1r, Igfbp7,
Iigp1c, Il13, Il1rn, Irf5, Irs1, Irs2, Jak2, Kif12, Klf5, Krt18, Lbp, Lepr, Lpl, Mapk8, Mir122, Mir155, Mir20a, Mir221, Mir222, Mir223, Mir34a, Mlxipl, Mlycd, Nampt, Nfe2l2,
Ngf, Nos2, Nr1h3, Nr1h4, Nts, Nwd1, Ocln, Pck1, Pdgfrb, Pemt, Pgrmc1, Phyh, Pink1, Pklr, Pla2g7, Plin1, Plin2, Plin3, Plin5, Pon2, Ppargc1b, Ppdpf, Prkn, Psmd7, Rarres2,
Ren1, Ren2, Retn, Ripk3, Samm50, Scarb1, Scd1, Serpine1, Serpinf1, Sidt2, Sirt2, Sirt3, Sirt4, Sirt6, Slc22a21, Slc22a4, Slc22a5, Slc27a1, Slc7a3, Smad4, Sod1, Sod2, Sphk2, Srebf1, Srebf2,
Stat1, Stat3, Tfrc, Tg, Tgfb1, Timp1, Tjp1, Tlr2, Tlr4, Tlr9, Tnf, Txnip, Ubd, Ube2a, Ube2b, Ubr1, Ubr2, Ulk1, Vwf, Xbp1, Zmpste24

Disease: steatotic liver disease
A lipid storage disease characterized by the accumulation of large vacuoles of triglyceride fat in at least 5% of hepatocytes.
Identifier: DOID:9452
Synonyms: fatty change of liver; fatty liver; fatty liver disease; hepatic lipidosis; hepatic steatosis; hepatosteatosis
Parent terms: is a liver disease; is a lipid storage disease
Child terms with annotated genes: metabolic dysfunction and alcohol associated liver disease (44); metabolic dysfunction-associated steatotic liver disease (193); Reye syndrome (2)
